decreased cerebellar granule cell precursor proliferation
Mus musculus, Mouse Genome Informatics, Mammalian Phenotype annotations of single-gene genotypes

reduction in the ability of a cerebellar granule cell precursor population to undergo rapid expansion by cell division

Identifier: MP:0013551
Synonyms: reduced cerebellar granule precursor cell proliferation
Parent terms: is a decreased cell proliferation; is a abnormal cerebellar granule cell precursor proliferation

Genes whose perturbation gives this phenotype (3):
- Chmp1a (charged multivesicular body protein 1A): Chmp1a<Gt(XC472)Byg>/Chmp1a<Gt(XC472)Byg> PMID:30044992
- Rora (RAR-related orphan receptor alpha): Rora<tmgc26>/Rora<tmgc26> PMID:20722722
- Skor2 (SKI family transcriptional corepressor 2): Skor2<Tn(sb-Tyr)1799B.CA7BOve>/Skor2<Tn(sb-Tyr)1799B.CA7BOve>; Skor2<Tn(sb-Tyr)1799B.CA7Ove>/Skor2<Tn(sb-Tyr)1799B.CA7Ove> PMID:21937600
